Cell type: T cell, Central nervous system
Species: Homo sapiens
Database: CellMarker 2.0
Cell Ontology: CL:0000084
Papers: The landscape of myeloid and astrocyte phenotypes in acute multiple sclerosis lesions. Acta neuropathologica communications 2019 (PMID 31405387)
Tissue: Central nervous system
Condition: normal

Marker genes (1):
- CD3: experiment (PMID 31405387)
